unsaturated fatty acid metabolic process
Macaca mulatta, Gene Ontology annotations

The chemical reactions and pathways involving an unsaturated fatty acid, any fatty acid containing one or more double bonds between carbon atoms.

Identifier: GO:0033559
Synonyms: unsaturated fatty acid metabolism
Parent terms: is a fatty acid metabolic process
Child terms with annotated genes: unsaturated fatty acid biosynthetic process (30); prostanoid metabolic process (29); arachidonate metabolic process (49); linoleic acid metabolic process (10); lipoxin A4 metabolic process (1); lipoxin B4 metabolic process (1)
Aspect: biological process
Evidence codes: IEA electronic annotation

Genes annotated directly (3):
- ALOX12 (arachidonate 12-lipoxygenase, 12S type): involved in, IEA
- GSTM2 (glutathione S-transferase mu 2): involved in, IEA
- GSTM4 (glutathione S-transferase mu 4): involved in, IEA

Further genes annotated to more specific terms (77):
- A0A1D5QRA2
- A0A5F7ZH34
- A0A5F7ZNA4
- ACOX1 (acyl-CoA oxidase 1)
- AKR1C2 (aldo-keto reductase family 1, member C2)
- ALOX12B (arachidonate 12-lipoxygenase, 12R type)
- ALOX15 (arachidonate 15-lipoxygenase)
- ALOX5 (arachidonate 5-lipoxygenase)
- ALOXE3 (arachidonate lipoxygenase 3)
- CD74 (CD74 molecule)
- CES2 (carboxylesterase 2)
- CTHRC1 (collagen triple helix repeat containing 1)
- CYP1B1 (cytochrome P450 family 1 subfamily B member 1)
- CYP2A23 (cytochrome P450, family 2, subfamily A, polypeptide 23)
- CYP2A24 (cytochrome P450, family 2, subfamily A, polypeptide 24)
- CYP2A29 (cytochrome P450 family 2 subfamily A member 29)
- CYP2B6 (cytochrome P450 family 2 subfamily B member 6)
- CYP2C18 (cytochrome P450 family 2 subfamily C member 18)
- CYP2C19 (cytochrome P450 family 2 subfamily C member 19)
- CYP2C76 (cytochrome P450 family 2 subfamily C member 76)
- CYP2C8 (cytochrome P450 family 2 subfamily C member 8)
- CYP2D6 (cytochrome P450 family 2 subfamily D member 6)
- CYP2E1 (cytochrome P450 family 2 subfamily E member 1)
- CYP2G2 (cytochrome P450 family 2 subfamily G member 2)
- CYP2J2 (cytochrome P450 family 2 subfamily J member 2)
- CYP2S1 (cytochrome P450 family 2 subfamily S member 1)
- CYP2U1 (cytochrome P450 family 2 subfamily U member 1)
- CYP4A11 (cytochrome P450 family 4 subfamily A member 11)
- CYP4A45 (cytochrome P450 family 4 subfamily A member 45)
- CYP4F11 (cytochrome P450 family 4 subfamily F member 11)
- CYP4F8 (cytochrome P450 family 4 subfamily F member 8)
- DAGLA (diacylglycerol lipase alpha)
- DAGLB (diacylglycerol lipase beta)
- ELOVL1 (ELOVL fatty acid elongase 1)
- ELOVL2 (ELOVL fatty acid elongase 2)
- ELOVL3 (ELOVL fatty acid elongase 3)
- ELOVL4 (ELOVL fatty acid elongase 4)
- ELOVL5 (ELOVL fatty acid elongase 5)
- ELOVL6 (ELOVL fatty acid elongase 6)
- ELOVL7 (ELOVL fatty acid elongase 7)
- EPHX1 (epoxide hydrolase 1)
- F6Z1B3
- F7BC73
- FADS1 (fatty acid desaturase 1)
- FADS2 (fatty acid desaturase 2)
- FADS3 (fatty acid desaturase 3)
- GPX1 (glutathione peroxidase 1)
- GPX4 (glutathione peroxidase 4)
- GSTP1 (glutathione S-transferase pi 1)
- HPGD (15-hydroxyprostaglandin dehydrogenase)
- HPGDS (hematopoietic prostaglandin D synthase)
- LOC114675607
- LOC678688 (cytochrome P450 family 2 subfamily E member 1)
- LOC678691 (cytochrome P450 family 2 subfamily D member 6)
- LOC711440 (aldo-keto reductase family 1 member C3)
- LOC711690 (prostaglandin reductase 1)
- LOC713683 (polyunsaturated fatty acid (12S)/(13S)-lipoxygenase, epidermal-type-like)
- LOC717517 (group 10 secretory phospholipase A2)
- LOC719317 (cytochrome P450 4F2)
- MED8 (mediator complex subunit 8)
- MGLL (monoglyceride lipase)
- PLA2G4A (phospholipase A2 group IVA)
- PNPLA8 (patatin like phospholipase domain containing 8)
- PRXL2B (peroxiredoxin like 2B)
- PTGDS (prostaglandin D2 synthase)
- PTGES (prostaglandin E synthase)
- PTGES2 (prostaglandin E synthase 2)
- PTGES3 (prostaglandin E synthase 3)
- PTGIS (prostaglandin I2 synthase)
- PTGR2 (prostaglandin reductase 2)
- PTGR3 (prostaglandin reductase 3)
- PTGS1 (prostaglandin-endoperoxide synthase 1)
- PTGS2 (prostaglandin-endoperoxide synthase 2)
- SCD (stearoyl-CoA desaturase)
- SCD5 (stearoyl-CoA desaturase 5)
- TBXAS1 (thromboxane A synthase 1)
- TNFRSF1A (TNF receptor superfamily member 1A)
